Organism: Caenorhabditis elegans
Source: WormEnrichr library GO Biological Process GeneRIF Predicted zscore
Set type: genes predicted for the term from their co-expression with genes already linked to it

Genes (200):
AC3.5, ace-2, acs-5, adah-1, ads-1, adt-2, aldo-1, alh-6, alp-1, ampd-1, apy-1, asb-2, atn-1, azin-1, B0303.11, bar-1, bas-1, bcat-1, C05D12.3, C14H10.3, C18B2.5, C23H3.2, C38H2.2, cah-3, cah-4,
camt-1, catp-7, ceh-18, cest-26, cgr-1, clik-2, cpna-1, cpz-2, csq-1, ctsa-2, ctsa-3.1, dct-6, dec-7, del-6, dhcr-24, dlk-1, drh-2, dsc-4, egl-8, eppl-1, exc-15, F07A11.4, F09B12.3, F21D12.3, F21D5.3,
F32B5.6, F32B5.7, F32H5.1, F40F8.4, F46G10.2, F46H5.7, F49E2.2, F56F10.1, far-8, fard-1, faxc-2, fbl-1, fbxl-4, flp-6, fshr-1, fut-1, fut-8, gas-1, gcp-2.1, gcst-1, gcy-12, gcy-28, gei-1, gldc-1, glt-1,
glt-4, got-1.2, gpd-2, gst-36, gta-1, gtl-1, gyg-1, haf-4, haf-9, hif-1, hir-1, hpo-34, idhg-2, ifb-1, ifb-2, inx-16, ipgm-1, ipla-7, itr-1, itx-1, K02D10.1, K02F3.2, K09G1.1, K11D9.3, kcc-2,
kin-1, kin-2, klf-1, klp-4, lbp-6, lec-3, lev-10, lev-11, lfe-2, lim-9, mans-2, math-26, mca-3, mct-3, mct-4, mlc-1, mlc-2, mrp-1, mua-6, mxl-3, ncr-1, ncs-2, ncx-1, ncx-2, nep-11,
nep-17, nep-2, nep-22, nhl-1, nhx-2, nhx-8, nkb-1, nkb-3, nrfl-1, pcp-1, pcp-3, pde-4, pde-6, pept-3, pes-7, pgp-3, pgp-9, prdh-1, ptr-14, ptr-21, ptr-24, pxl-1, R07E3.1, R09H10.5, rig-6,
rpl-6, rskn-2, saeg-1, scav-1, sir-2.2, slc-36.2, slo-2, sma-10, sma-5, smp-2, snf-3, spig-11, spin-1, spl-1, sptl-2, srlf-32, strt-10, T08B1.1, T12D8.9, T19D12.6, T21C9.6, tat-2, tax-6, tba-4, tep-1,
tom-1, tpi-1, trak-1, ttr-18, tyr-6, ucr-2.2, unc-82, vha-11, vha-16, vha-20, vha-5, vha-6, W07G4.5, W10C8.5, wdr-62, xdh-1, Y15E3A.4, Y32F6A.4, Y43C5A.2, Y54F10AM.8, Y70G10A.3, Y92H12A.2, ZK121.2, ZK1321.4, zyx-1

Gene list: heme biosynthetic process (GO:0006783)
